Organism: Homo sapiens
Source: Harmonizome dataset HuGE Navigator Gene-Phenotype Associations
Set type: phenotype
Association: gene-phenotype associations by automated GWAS curation
Measurement: genetic association by text-mining

Genes (292):
ABO, ACE, ADH1A, ADH1B, ADH1C, ADH6, ADH7, AGO1, AGO2, AGT, AKR1B1, AKT1, ALDH2, ANKK1, APC, APEX1, ATM, AURKA, AXIN1, AXIN2, BARD1, BAX, BCL6, BIRC5, BRAF,
BRCA1, BRCA2, BRMS1, CA9, CAMK4, CASP1, CAT, CAV1, CCL2, CCL5, CCND1, CCND2, CCNH, CCR2, CCR5, CD28, CD44, CDH1, CDH11, CDH2, CDK4, CDK6, CDKN1A, CDKN1B, CDKN2A,
CDKN2D, CHEK2, CHRNA3, CHRNA5, CNTNAP2, COL1A1, COL1A2, COMT, CPB2, CRYAB, CST3, CTLA4, CTNNB1, CTSB, CTTN, CXCL12, CXCL8, CXCR4, CYP17A1, CYP1A1, CYP1A2, CYP24A1, CYP26B1, CYP27B1, CYP2A13,
CYP2A6, CYP2C8, CYP2C9, CYP2D6, CYP2E1, CYP3A4, DCC, DDX20, DELEC1, DGCR8, DICER1, DLEC1, DRD2, EGFR, EPHX1, ERBB2, ERBB4, ERCC1, ERCC2, ERCC4, ERCC5, ERCC6, ETS2, EXO1, F12,
F13A1, F2, F5, FANCG, FAS, FASLG, FGF3, FGFR4, FHIT, FLNC, FUT2, GALNT13, GAS1, GEMIN4, GJB5, GP1BA, GPX1, GRIK2, GSK3B, GSTA1, GSTA2, GSTM1, GSTM3, GSTP1, GSTT1,
GSTT2, HIF1A, HLA-C, HLA-DQA1, HLA-DQB1, HMOX1, HRAS, HUWE1, ICAM1, ICOS, IDH1, IDH2, IGF1R, IGF2, IGF2R, IL10, IL12B, IL18, IL1A, IL1B, IL1R1, IL2, IL23R, IL4, IL6,
INKA2, IRAK3, IRF6, ITGA2, ITGA3, ITGAV, ITGB1, ITGB3, ITGB5, KDM4C, KIR2DL1, KIR2DL3, KIR3DL1, KRAS, LEP, LEPR, LIG3, LIG4, LOX, LTA, LTBP1, LZTS1, MAP3K12, MAPK1, MDM2,
MDM4, MGMT, MIR100, MIR124-1, MIR146A, MIR149, MIR196A2, MIR219A1, MIR26A1, MIR30A, MIR30C1, MIR34B, MIR373, MIR423, MIR492, MIR499A, MIR604, MIR608, MLH1, MME, MMP1, MMP13, MMP14, MMP2, MMP3,
MMP8, MMP9, MPO, MRE11, MSH3, MSH6, MT-TL2, MT1A, MTHFR, MUTYH, MVP, MYC, NAA25, NAT1, NAT2, NBL1, NBN, NEIL1, NEIL2, NFKB1, NFKBIA, NOTCH1, NQO1, NRAS, NUDT1,
OGG1, PCNA, PIK3C2A, PIK3CA, PLAU, PLAUR, POLB, PON1, POPDC3, PRKDC, PROZ, PTEN, PTGS2, PTK2, PTP4A3, PTPRJ, RAG1, RAN, RASGRP3, RB1, RECK, REV3L, RNASE3, RNF139, SERPINE1,
SIM2, SLC6A4, SOD2, SPP1, STAT5B, SULT1A1, SULT1A2, SYK, TGFA, TGFB1, TGFBR2, TIMP2, TMPRSS11A, TNF, TNFAIP2, TNFRSF1A, TNFRSF1B, TP53, TP73, TRAF6, TUSC3, TYMS, UGT1A10, UGT1A7, VDR,
VEGFA, VEGFC, WNT11, WNT3, WNT3A, WNT5A, WNT8A, WNT9B, WRAP53, XPA, XPC, XRCC1, XRCC2, XRCC3, XRCC4, XRCC5, XRCC6

Set: Mouth Neoplasms
